# dl (dorsal)

Organism: Drosophila melanogaster
Source: TFLink, small-scale evidence

Targets (5):
- Def (Defensin): electrophoretic mobility shift assay [REDfly]; PMID 20965965, 10409696
- dl (dorsal): experimental interaction detection [REDfly]; PMID 20965965, 20504768
- Drs (Drosomycin): electrophoretic mobility shift assay [REDfly]; PMID 20965965, 10409696
- twi (twist): DNase I footprinting,chromatin immunoprecipitation assay,electrophoretic mobility shift assay [GTRD,REDfly]; PMID 8453668, 1648449, 20965965, 8068548, 27924024, 1655572
- zen (zerknullt): DNase I footprinting,electrophoretic mobility shift assay [REDfly]; PMID 20965965, 1423619, 8344257
